Organism: Mus musculus
Source: DIANA-TarBase v9

Targets supported by HITS-CLIP (3):
H2ac20, Men1, Setd5

microRNA: mmu-miR-7048-3p
